Relations of Homo sapiens RNASE6 in curated interaction databases, through Pathway Commons

RNASE6 interacts with ARR3 (IntAct/BioGRID/HPRD) [PMID 16169070].